Phenotype: migratory neural crest cell
Species: Danio rerio
Database: ZFIN single-gene phenotypes, by affected structure or process
Description: Cell that is part of the migratory neural crest population. Migratory neural crest cells develop from premigratory neural crest cells and have undergone epithelial to mesenchymal transition and delamination.
Identifier: ZFA:0007086
Synonyms: migratory neural crest cells
Parent terms: is a anatomical entity; is a motile cell; part of migratory neural crest
Aspect: zebrafish anatomy

Genes whose perturbation gives this phenotype (4):
- prickle1a (prickle homolog 1a): (lamellipodium absent) prickle1a<ch105/ch105> ZDB-PUB-190206-15; (filopodium absent) prickle1a<ch105/ch105> ZDB-PUB-190206-15; (bleb increased amount) prickle1a<ch105/ch105> ZDB-PUB-190206-15
- prickle1b (prickle homolog 1b): (increased amount) WT + MO1-prickle1b ZDB-PUB-190206-15; (bleb increased amount) prickle1b<fh122/fh122> ZDB-PUB-190206-15; (filopodium absent) prickle1b<fh122/fh122> ZDB-PUB-190206-15; 5 more
- pcdh10a (protocadherin 10a): (mislocalised) vu234Tg; w47Tg + MO2-pcdh10a ZDB-PUB-180401-3; (aggregated) pcdh10a<co1000/co1000>; vu234Tg; w47Tg ZDB-PUB-180401-3; (aggregated) vu234Tg; w47Tg + MO2-pcdh10a ZDB-PUB-180401-3
- polr1b (RNA polymerase I subunit B): (decreased amount) ba2Tg + MO1-polr1b ZDB-PUB-191029-1; (decreased amount) zf15Tg + MO1-polr1b ZDB-PUB-191029-1
